Organism: Homo sapiens
Source: Probes & Drugs

Targets (13):
- NPC1 (NPC intracellular cholesterol transporter 1): biochemical pActivity 6.25
- FTL (ferritin light chain): biochemical pActivity 4.75
- RELA (RELA proto-oncogene, NF-kB subunit): biochemical pActivity 4.78
- NFKB1 (nuclear factor kappa B subunit 1): biochemical pActivity 4.78
- NFKB2 (nuclear factor kappa B subunit 2): biochemical pActivity 4.78
- LMNA (lamin A/C): biochemical pActivity 5.95
- RAB9A (RAB9A, member RAS oncogene family): biochemical pActivity 6.5
- MAPT (microtubule associated protein tau): biochemical pActivity 5.55
- PHKA2 (phosphorylase kinase regulatory subunit alpha 2): biochemical pActivity 4.8
- SMN1 (survival of motor neuron 1, telomeric): biochemical pActivity 4.9
- RORC (RAR related orphan receptor C): biochemical pActivity 5.38
- KDM4E (lysine demethylase 4E): biochemical pActivity 4.55
- ALDH1A1 (aldehyde dehydrogenase 1 family member A1): biochemical pActivity 4.4

Compound: WAY-217614-A
